# Golgi medial cisterna

Organism: Canis lupus familiaris
Source: Gene Ontology annotations
Aspect: cellular component
Evidence codes: IEA electronic annotation

The middle Golgi cisterna (or cisternae).

Genes annotated directly (3):
- HID1 (HID1 domain containing): located in, IEA
- GOSR1 (golgi SNAP receptor complex member 1): located in, IEA
- B3GALT6 (beta-1,3-galactosyltransferase 6): located in, IEA

Further genes annotated to more specific terms (1):
ST3GAL1

Identifier: GO:0005797
Synonyms: Golgi apparatus medial cisterna
Parent terms: is a Golgi cisterna
Child terms with annotated genes: Golgi medial cisterna membrane (1)
